# PMC9378837-Table 3.xlsx-Venn Diagram Upstream Regulat-574 Elements Included Exclusively In ESR2 Upstream ESR2

Organism: Homo sapiens
Source: Enrichr library Rummagene transcription factors
Set type: gene sets mined from supplementary tables of open-access papers
Resource: https://rummagene.com/

Genes (387):
ADAM12, ADAM15, ADAMTS3, ADGRG1, AHR, AKAP10, ALDH1A1, ANGPT2, ANK2, ANLN, ANXA7, APC, APLN, APP, AR, ARHGAP31, ARHGAP35, ARHGDIG, ARRB1, ATN1, BACH2, BCL11B, BDNF, BEX1, BEX2,
BMP10, BMP7, BRD2, BSG, BTG3, CACNB2, CACNB3, CALCA, CAMKK1, CCNC, CCND1, CD1D, CD22, CDO1, CDX2, CITED1, CNR1, CNTF, COL18A1, COL5A1, COLQ, COMMD5, COMMD9, CREB1, CSF1,
CSF2, CSF3, CSGALNACT1, CTDNEP1, CTF1, CTSG, CUX2, CXCL12, CYP4F3, CYSLTR2, CYTL1, DACT1, DBX1, DCN, DGCR8, DHTKD1, DICER1, DLL1, DLL4, DMD, DMTN, DNMT1, DNMT3B, DRD2, DSCAM,
DSCAML1, DSG2, DUSP6, DVL2, DVL3, DYSF, E2F1, EDN1, EDN3, EGF, EGFR, EGR2, EGR3, EHF, ENG, EPHX2, ERBB2, ERBB4, ETS1, ETV5, EVC, EWSR1, EXT2, F2, F7,
FAM13A, FAS, FBXW8, FERMT2, FGF1, FGF10, FGFR1, FGFR2, FGFR4, FHL1, FOSL1, FOXF1, FOXN3, FOXO3, FUBP3, FUT9, GAL3ST1, GATA1, GATA3, GCOM1, GDF2, GDF9, GJA1, GLI2, GLI3,
GMNN, GPER1, GRB10, GRB14, GSK3A, GSK3B, GTF2I, HAND1, HDAC2, HEXIM1, HEY2, HHEX, HLX, HMGA1, HMOX1, HOXA10, HOXB4, HSF1, HSPB1, HTT, IBSP, ICMT, ID2, IGF1, IGF1R,
IGFALS, IGFBP1, IHH, IKZF1, IL10RA, IL11, IL1A, IL2, IL25, IL2RB, IL33, IL6, IL9, IL9R, INHBC, INHBE, INSC, INTU, IPMK, IRS1, IRS2, ISL1, ITGA2, ITGAL, ITGB3,
ITGB5, ITGB8, JAG2, JAK1, JARID2, JUNB, KDM1A, KDM3A, KDM3B, KIF21A, KIT, KL, KLF1, KLF2, KLF4, KLF6, KLHL13, KLHL9, KNG1, KRT19, LAMA4, LAMB1, LDB1, LEF1, LGALS1,
LGALS3, LIF, LMNB1, LMO2, LMTK3, LRP5, LYN, MALT1, MAP3K10, MAPK11, MAPK14, MAPK3, MAPKAPK2, MAPKAPK3, MAPT, ME1, MED1, MEF2C, METTL14, MEX3C, MGAT3, MGP, MKNK1, MMP14, MMP8,
MRTFB, MSGN1, MSTN, MTA3, MTOR, MYB, MYOD1, MYOF, MYZAP, MZF1, NANOG, NANOGP1, NANOGP8, NBEAL2, NDST1, NELFE, NEUROG1, NEUROG3, NFKBIA, NFYA, NLRP3, NOSTRIN, NOTCH1, NOTCH3, NOTCH4,
NOX3, NOX4, NR2F1, NR2F2, NR3C2, NR4A2, NRF1, NTHL1, NTRK2, OGA, PAK2, PAM, PCGF2, PCSK1, PDCL3, PDX1, PIAS4, PIBF1, PIK3CA, PKD1, PLAU, PLAUR, PLCG1, PLK1, PLPP3,
PLSCR1, PNPLA2, POFUT1, POLR2M, POMC, POU4F1, PPARGC1A, PPP1CA, PPP1R14B, PPP1R3A, PPP3R1, PRDM5, PRG2, PRKAA1, PRKAA2, PRNP, PROX1, PRR13, PSEN1, PSMB11, PTCH1, PTEN, PTH, PTK2, PTPRG,
PTPRM, PTS, RAB27B, RAC2, RAF1, RAPGEF4, RBL1, RBPJ, RCE1, RELA, RET, RGS4, RIN3, ROR1, RPS6KA1, RPS6KA4, RPS6KB1, RRM1, RUNX1, RUNX1T1, S100A8, S100A9, SEMA3A, SEMA6A, SERPINE1,
SERPINE2, SERPINF1, SETD2, SGTA, SH3BP2, SIRT1, SKI, SMAD2, SMAD4, SMAD7, SMARCA4, SMO, SOCS7, SOD1, SOX1, SOX2, SOX3, SP3, SPP1, SPR, SPRY1, SRF, STAT3, STAT6, TBXT,
TCF7L2, TEAD1, TEAD2, TEAD3, TEAD4, TERF2IP, TERT, TGFB2, TGFB3, TIPIN, TLR4, TMPRSS2, TMPRSS4, TNFAIP6, TNFRSF13C, TNFRSF8, TNFSF11, TP63, TP73, TPH2, TRH, TRIB2, TSC2, TSSK3, TWIST1,
TWIST2, UBE2M, UHMK1, VCAN, VEGFA, WNT1, WNT3A, WT1, YY1, ZBTB17, ZNF202, ZNF366

Study: PMC9378837
